Organism: Homo sapiens
Source: Harmonizome dataset TargetScan Predicted Nonconserved microRNA Targets
Set type: microRNA
Association: target gene-microRNA associations predicted using nonconserved miRNA seed sequences
Measurement: association by computational motif search

Genes (329):
ART3 RHD TFAM MCUR1 IL18R1 IQCJ SFPQ SPATA6 PARP14 FGF14 BAG4 NSF PCNA FANCF ZNF679 MTERF4 B3GNT5 HSD17B6 MRPL1 LRRC2 FAM184B TDRD7 CTXN3 ZNF44 BCO2
EPB41L3 TAF2 EREG SLC5A1 MTTP SPDYE5 NT5DC1 SCAPER IMPA1 NT5C1B-RDH14 SF3A1 RPP30 SEMA4D PMP2 FRZB SUPT3H BCCIP PPP2R3C KRTAP7-1 MPP7 ACADM ARPC3 ZNF236 ZNF407 DDX52
RFK TBCC ZNF326 MLLT10 GBP1 NEK1 SPATA46 C1orf53 SATB1 HERC2 FRMD4B FKTN KDM4C TUBB2B HLA-DPB1 TTLL2 UBA5 FNDC1 RALYL SP100 FGL2 TAP1 UMPS UQCRFS1 DTD2
SEMA6C SELP ZNF235 FMO5 ADGRG7 ARAP2 RAB18 MLANA MMP21 TESMIN KIF27 TRPM8 MDH1B SHFL LAMA1 BBS7 CRADD CHCHD7 LINC01205 FAT1 ESCO1 ZNF449 CDV3 CREBRF OAF
ANKRD28 SUSD3 COXFA4 LSM2 PALLD RCN2 FCRL6 ECHDC2 SPRING1 STK36 CHRNB1 ZNF721 GBP3 RBM44 CALCA INSC THAP9 RAB39B KPNA1 SERPINA10 COMMD9 FGF21 PCLO ESYT3 SNX20
MSH3 PTBP3 C1orf94 TRIM65 VMA21 RIDA KIN C1S TJP2 CNTNAP3 CNTNAP3B THUMPD3 FOXO1 ATM COX18 SLC12A1 ZNF286B SLTM MALT1 HEATR5A SRPRB PFN4 ACSS1 TRMT10A DNAAF6
SPAG8 PATL1 CFAP58 ZNF268 POLR3G EPCAM ZNF98 TRAPPC2 SIM2 USH2A PGM2 DNMBP FAN1 ZNF492 LAP3 CLDND1 SCN9A OSGIN2 LILRA6 THAP5 TM7SF3 SLBP MNS1 SLC22A9 G6PC1
MINPP1 NUDT19 MPPE1 FUBP1 TTPA EFTUD2 WDR33 ZBTB33 DZIP3 CHST12 ZNF547 RAD51B ENOSF1 SH2D4A GABRB2 MTMR6 CRP CPSF3 ZNF273 TSEN2 ANKRD34C DIMT1 SLC2A13 FCAR WEE1
SPRYD7 AP5B1 CIPC AEBP2 DNPEP ENPP4 ASCC3 CENPBD1P BRWD1 FEN1 RBM17 NECAB1 PRMT2 PPIL6 SRSF3 GRTP1 KRT10-AS1 UPRT NDFIP2 TXLNG DSG3 RNF186 LYPD1 ZNF718 GPC4
WDR20 CARF SARDH SHANK2 ZNF484 ZNF286A ATRN KIF18A SMG8 C8orf44 RUFY2 PEX12 ACKR4 DDX4 CDC73 CEP76 SLC22A5 SLC35A5 BLTP3A TYW3 SELENOF IFT81 DENND1B SLC41A3 METTL4
CFAP45 TMEM38B TSPYL4 RNGTT TMEM42 UACA XPO4 ARMH4 USP32 SPESP1 CA2 IL2RA KCNMB4 SASS6 GALNT3 IARS1 ZMYND12 SRSF6 EPM2AIP1 TRANK1 ZNF430 SLC5A8 ZNF92 DCTN4 PNISR
GPSM2 PCMTD1 CHORDC1 SMIM17 CWC15 MCOLN3 ZNF320 ZNF680 TMEM202 RAPGEF6 ZPR1 F2RL1 DBF4B LDAH CLIC5 YAF2 LEPROTL1 FAM8A1 POF1B RANBP2 TBC1D23 MYH15 FNIP2 DMD DSG1
STX11 TMEM69 DNAJC21 ANKRD34B ACTN2 RANBP6 PNRC2 C1GALT1 USP6 ENTPD3 GNG11 ZYG11A INPP5B PNRC1 GK CPNE3 DYNAP PAX3 SLX1A COL4A2 DUXA PRPF38B SLX1B ATP11C TYW5
DOCK4 THRB TSPAN5 CDS1

Gene set: hsa-miR-26a
Link: http://www.targetscan.org/cgi-bin/targetscan/vert_70/targetscan.cgi?mirg=hsa-miR-26a
